# hsa-miR-4274

Organism: Homo sapiens
Source: Harmonizome dataset TargetScan Predicted Nonconserved microRNA Targets
Set type: microRNA
Association: target gene-microRNA associations predicted using nonconserved miRNA seed sequences
Measurement: association by computational motif search

Genes (306):
ATP5MGL TLCD4-RWDD3 TSG101 ALG1 MARK3 L3MBTL1 LRRC1 PAGE5 NRK COG5 ABRA GNL3 GOLGA6C HSDL2 USP8 MAB21L3 FAM3C ZNF41 MTHFD2L DNAJC13 ANKRD20A3P LNX2 NSD3 RGS20 SERINC5
DHRSX C6orf136 ANKRD20A4P ANKRD20A1 ANKRD20A2P RAB5A SMS PDCD2 TTC22 LRRC75A IPO7 DCAKD ACSL6 ZNF518B USP48 APLF LOXL4 RMDN3 PARD3B LRRTM4 CUL5 CDHR3 KANK1 TPRG1 FADD
KLF3 FAM124B CLSTN1 C14orf180 REV1 ZNF561-AS1 AK2 CTSC VXN ARMC8 CSNK1G1 FCGRT ZNF367 TRDN FOXA3 TMEM37 GPR61 VPS13A ZC3H7A C14orf39 IQCJ RNF149 PCDH9 COCH HCCS
GBX2 COL23A1 CYP4F2 COMT HBEGF BST1 SLC22A3 LRP4 CPNE8 MMP26 UBE2W MTX3 ARHGEF26 CXCL5 PAK6-AS1 PHYHIPL AREL1 TRIB1 ESRRG ZNF558 XPNPEP2 ZNF37A MRO CCT4 SH3BP5
IFT70A NT5C1B PITPNC1 MASP1 BRDT GOLGA8A H2AZ2 XKRX EIF3H CGA USP19 TRIM10 MXRA5 UMPS GATA4 SLC26A4 ADGRE2 TCAIM ADCYAP1R1 ANKRD13A EIF4EBP3 PRKG2 ALAD BDP1 DCAF12L1
SKAP2 ANKHD1-EIF4EBP3 DEFB132 SULT1C2 FSAF1 LETMD1 COX15 STRADA FAM163A GALNT7 TTL SUB1 GOLGA8B ETAA1 CDC73 MYOC EGLN1 CD274 MTCL3 MEGF9 RAB28 VTCN1 NAP1L3 ZNF396 DAZ2
DNAJB5 PIGG DAZ1 TSEN15 DAZ4 B4GALT4 GALNT10 PEX13 SLC39A8 C4orf33 PLEKHA3 TMEM255A CSNK1A1L ZNF331 MTNAP1 MS4A1 FAM50A ZNF660 TMEM179B RFWD3 TENM3 ELL3 SEMA3G AKR1B1 ANXA5
DAZ3 PRDM13 SMAGP TIGD3 PNN DISP3 FTO ANKRD34C ZMYND12 ELOVL5 RUNDC3B ANP32E GNAO1 PSME3IP1 WFDC8 IMPA1 PDXDC1 FFAR4 PRKAG2 HEY2 RBM41 CYP4F3 SNRPA1 LRP11 SREK1IP1
XK CDYL HDAC8 ZNF385B ZBTB24 BAG2 UBE2F GAREM2 ARHGEF10 GCNT1 TCAF1 TOR1B SPATA12 PPIP5K1 CRYZ SS18L2 C1QTNF9 CTNNA1 ANGPT1 GOLGA6L9 ZKSCAN5 DNAJC25 NCK1 SIRPA IL24
TFF1 PKN2 SLC25A43 TEC TSPYL4 KBTBD4 TERF2IP GP2 RNF170 ST6GALNAC2 A4GNT PIGM NAT14 NAA30 CCL13 SLC35A3 TMEM130 CTSE ERCC6 SIPA1L1 COMMD2 USP3 EIF2AK4 RAF1 DNAH5
C11orf58 AKAP12 PTGER3 ANP32B HEATR1 SENP1 SLC66A2 ACP7 STKLD1 ERV3-1 MAFK BMP4 RAMP1 RNF39 CSF1 FAM111A RAB10 CHL1 TOR1A TPMT ATP7B C2orf80 PGLYRP4 NETO2 CCNJ
EIF3J ATM LARP1B GOLGA4 MPV17 NDUFAF6 PSMA2 CDC14A AGPAT4 MEST EXO1 ZNF202 CAMKK2 CPSF7 EML6 KLHDC1 HAO2 GJB6 HMCN1 MTDH SGMS1 DNAJC16 ATP11C PALLD LRRC7
CFAP77 NPM1 TRABD2A RPP25L FLJ44635 KIAA0040

Link: http://www.targetscan.org/cgi-bin/targetscan/vert_70/targetscan.cgi?mirg=hsa-miR-4274
